Organism: Danio rerio
Source: FishEnrichr library Phenotype GeneRIF Predicted zscore
Set type: genes predicted for the term from their co-expression with genes already linked to it

Genes (44):
lrp5, chn1, shox, foxi3a, mmp11a, lgr4, ahr2, slc12a10.2, olfm1a, foxq1b, draxina, arnt2, ambra1b, gcm2, epha4b, unc5b, foxo3b, oprm1, cldne, sim1a, atp1a1a.2, hdac4, lurap1, gata3, mul2,
erbb3a, abrab, ppargc1a, grhl1, clcn2c, kidins220b, rab6a, zbtb33, per1b, kat6a, satb2, zdhhc16a, rhbg, ldb2a, ppp3ca, nav3, pax9, pax1b, st14a

Set: chloride transport
